# xeroderma pigmentosum group A

Organism: Rattus norvegicus
Source: Alliance of Genome Resources disease annotations
Evidence codes: IEA electronic annotation

A xeroderma pigmentosum characterized by involvement of the central and peripheral nervous systems in addition to cutaneous lesions that has material basis in caused by homozygous or compound heterozygous mutation in the XPA gene on chromosome 9q22.

Associated genes (3):
- Ercc4l1 (excision repair cross-complementing rodent repair deficiency, complementation group 4-like 1): implicated via orthology, IEA based on xpf-1 (Cel)
- Ercc4 (ERCC excision repair 4, endonuclease catalytic subunit): implicated via orthology, IEA based on xpf-1 (Cel)
- Xpa (XPA, DNA damage recognition and repair factor): implicated via orthology, IEA based on RAD14 (Sce), XPA (Hsa), Xpa (Mmu)

Identifier: DOID:0110843
Synonyms: xeroderma pigmentosum 1; xeroderma pigmentosum complementation group A; xeroderma pigmentosum I; XP1; XPA; XPA-RELATED CONDITION
Parent terms: is a xeroderma pigmentosum
